# General substrate transporter

Organism: Homo sapiens
Source: Harmonizome dataset InterPro Predicted Protein Domain Annotations
Set type: protein domain
Association: protein-protein domain associations by sequence similarity to domain signatures
Measurement: association by computational motif search

Genes (34):
SLC2A2, SV2A, SLC2A9, SVOP, SLC2A5, SLC22A2, SLC22A1, SLC2A11, SVOPL, SLC22A15, SLC2A12, SLC22A16, SLC22A23, SLC2A7, SLC22A11, SLC22A5, SLC2A8, SV2C, SV2B, SLC22A10, SLC22A4, SLC22A8, SLC22A20P, SLC22A13, SLC2A10,
SLC2A6, SLC2A1, SLC2A13, SLC22A6, SLC2A3, SLC2A14, SLC22A14, SLC2A4, SLC22A17

Link: https://www.ebi.ac.uk/interpro/entry/IPR005828
